Set: dorsal root ganglion development (GO:1990791)
Species: Danio rerio
Database: FishEnrichr library GO Biological Process GeneRIF
Set type: genes linked to the term through PubMed papers that mention both

Genes (9):
- kita (KIT proto-oncogene, receptor tyrosine kinase a)
- 100885853
- tnfa (tumor necrosis factor a (TNF superfamily, member 2))
- adgra2 (adhesion G protein-coupled receptor A2)
- traf2a (Tnf receptor-associated factor 2a)
- dre-mir-137-1 (microRNA 137-1)
- reck (reversion-inducing-cysteine-rich protein with kazal motifs)
- erbb3a (erb-b2 receptor tyrosine kinase 3a)
- dre-mir-137-2 (microRNA 137-2)
